Therapeutic Target Database, clinical trial target

Drugs by highest clinical status
Phase 1: pbi-shRNA STMN1

Function: Prevents assembly and promotes disassembly of microtubules. Phosphorylation at Ser-16 may be required for axon formation during neurogenesis. Involved in the control of the learned and innate fear. Involved in the regulation of the microtubule (MT) filament system by destabilizing microtubules.
Class: mRNA target
Synonyms: pp19 (mRNA); pp17 (mRNA); Stathmin (mRNA); Protein Pr22 (mRNA); Prosolin (mRNA); Phosphoprotein p19 (mRNA); Op18 (mRNA); Oncoprotein 18 (mRNA); Metablastin (mRNA); Leukemia-associated phosphoprotein p18 (mRNA); LAP18 (mRNA); C1orf215 (mRNA)
Gene: STMN1
Target: STMN1 messenger RNA (STMN1 mRNA)
